# platelet-derived growth factor receptor binding

Organism: Gallus gallus
Source: Gene Ontology annotations
Aspect: molecular function
Evidence codes: IBA biological aspect of ancestor; IEA electronic annotation

Binding to a platelet-derived growth factor receptor.

Genes annotated directly (5):
- PDGFRB (platelet derived growth factor receptor beta): enables, IEA
- PDGFD (platelet derived growth factor D): enables, IBA
- IL1RL2 (interleukin 1 receptor like 2): enables, IEA
- ERN1 (endoplasmic reticulum to nucleus signaling 1): enables, IEA
- PDGFC (platelet derived growth factor C): enables, IBA

Identifier: GO:0005161
Synonyms: PDGF receptor binding; PDGFR binding
Parent terms: is a growth factor receptor binding
